Organism: Homo sapiens
Source: Probes & Drugs

Targets (14):
- AKT1 (AKT serine/threonine kinase 1): inhibitor; biochemical pActivity 5.71
- AKT2 (AKT serine/threonine kinase 2): inhibitor; biochemical pActivity 5.71
- AKT3 (AKT serine/threonine kinase 3): inhibitor; biochemical pActivity 5.92
- ATM (ATM serine/threonine kinase): inhibitor; biochemical pActivity 6.6
- CAMK4 (calcium/calmodulin dependent protein kinase IV): inhibitor; biochemical pActivity 5.95
- JAK2 (Janus kinase 2): inhibitor; biochemical pActivity 6.29
- MAP2K1 (mitogen-activated protein kinase kinase 1): inhibitor; biochemical pActivity 5.64
- NQO1 (NAD(P)H quinone dehydrogenase 1): inhibitor; biochemical pActivity 5.89
- PRKCD (protein kinase C delta): inhibitor; biochemical pActivity 6.19
- PRKCE (protein kinase C epsilon): inhibitor
- PRKCQ (protein kinase C theta): inhibitor; biochemical pActivity 7.39
- PRKCZ (protein kinase C zeta): inhibitor; biochemical pActivity 5.69
- RIOK2 (RIO kinase 2): inhibitor; biochemical pActivity 5.72
- TTN (titin): inhibitor; biochemical pActivity 5.99

Compound: BIRZ0518XX
